# muscle cell of A1-7 dorsal acute muscle 2

Organism: Drosophila melanogaster
Source: FlyBase phenotype annotations (phenotypic class, or the anatomical structure affected)

Any muscle cell (FBbt:00005074) that is part of some A1-7 dorsal acute muscle 2 (FBbt:00058422).

Genes whose perturbation gives this phenotype (4):
- klar (klarsicht): klar<Δ1-18> (embryonic stage 16) PMID:22927463
- kn (knot): kn<col-1> (ectopic) PMID:22200594; kn<col-1> (ectopic) PMID:22949613; kn<col85-GAL4> (ectopic) PMID:22200594
- koi (klaroid): koi<84> (embryonic stage 16) PMID:22927463
- tup (tailup): tup<ex4> PMID:22949613

Further genes annotated to more specific terms (1):
- numb (numb)

Identifier: FBbt:00000592
Synonyms: A1-7 DA2 cell; A1-7 dio2 cell; A1-7 DIOM 2 cell; muscle cell of A1-7 dorsal internal oblique 2
Parent terms: is a A1-7 dorsal acute muscle cell; is a muscle cell of dorsal acute muscle 2; part of A1-7 dorsal acute muscle 2
Child terms with annotated genes: muscle cell of abdominal 2 dorsal acute muscle 2 (1); muscle cell of abdominal 3 dorsal acute muscle 2 (1); muscle cell of abdominal 4 dorsal acute muscle 2 (1); muscle cell of abdominal 5 dorsal acute muscle 2 (1); muscle cell of abdominal 6 dorsal acute muscle 2 (1); muscle cell of abdominal 7 dorsal acute muscle 2 (1)
